GO term: CH domain binding
Species: Macaca mulatta
Database: Gene Ontology annotations
Description: Binding to a calponin homology protein domain, a domain of 100 residues that occurs in signaling and cytoskeletal proteins.
Identifier: GO:0051401
Synonyms: calponin homology domain binding
Parent terms: is a protein domain specific binding
Aspect: molecular function
Evidence codes: IEA electronic annotation

Genes annotated directly (1):
- SMTNL1 (smoothelin like 1): enables, IEA
